# neonatal nephrocutaneous inflammatory syndrome

Organism: Mus musculus
Source: Alliance of Genome Resources disease annotations
Evidence codes: IEA electronic annotation

An autoinflammatory disease characterized by intrauterine growth retardation and premature birth, fragile infection-prone skin, and nephromegaly with tubular dysfunction that has material basis in mutation in homozygous or compound heterozygous mutation in the EGFR gene on chromosome 7p11.

Associated genes (1):
- Egfr (epidermal growth factor receptor): implicated via orthology, IEA based on EGFR (Hsa)

Identifier: DOID:0061191
Synonyms: neonatal inflammatory skin and bowel disease 2; NISBD2; NNCIS
Parent terms: is a autosomal recessive disease; is a autoinflammatory disease; is a myocarditis; is a Neonatal Inflammatory Skin and Bowel Disease
